Hyperinsulinism-hyperammonemia syndrome
Homo sapiens, Orphanet rare diseases and associated genes

A rare diffuse form of congenital hyperinsulinism characterized by an excessive/ uncontrolled insulin secretion (inappropriate for the level of glycemia), chronic hyperammonemia and recurrent episodes of hypoglycemia induced by fasting and protein rich meals. Epilepsy and cognitive deficit, which are unrelated to hypoglycemia but possibly related to the chronic hyperammonemia, may also occur. This disorder is usually responsive to diazoxide treatment.

Identifier: ORPHA:35878
Parent terms: is a Disorder of urea cycle metabolism and ammonia detoxification; is a Diazoxide-sensitive diffuse hyperinsulinism

Associated genes (1):
- GLUD1 (glutamate dehydrogenase 1): disease-causing germline mutation(s), PMID:9571255 PMID:20936362 PMID:25733449
